lipoma
Homo sapiens, Harmonizome dataset DISEASES Text-mining Gene-Disease Association Evidence Scores

A benign, usually painless, well-circumscribed lipomatous tumor composed of adipose tissue. (Experimental Factor Ontology, EFO_0000759)

Set type: disease
Association: gene-disease associations from automated text-mining of biomedical literature
Measurement: association by text-mining

Genes (131):
- HMGA2 (high mobility group AT-hook 2)
- MDM2 (MDM2 proto-oncogene)
- LPP (LIM domain containing preferred translocation partner in lipoma)
- CD34 (CD34 molecule)
- ZFTA (zinc finger translocation associated)
- TPRG1 (tumor protein p63 regulated 1)
- CDK4 (cyclin dependent kinase 4)
- PLAG1 (PLAG1 zinc finger)
- LHFPL6 (LHFPL tetraspan subfamily member 6)
- MRTFB (myocardin related transcription factor B)
- MEN1 (menin 1)
- NFIB (nuclear factor I B)
- FUS (FUS DNA/RNA binding protein)
- TSPAN31 (tetraspanin 31)
- MSRB3 (methionine sulfoxide reductase B3)
- PROM2 (prominin 2)
- RCBTB2 (RCC1 and BTB domain containing protein 2)
- VGLL3 (vestigial like family member 3)
- DDIT3 (DNA damage inducible transcript 3)
- EMCN (endomucin)
- COX6C (cytochrome c oxidase subunit 6C)
- HMGA1 (high mobility group AT-hook 1)
- CDY2A (chromodomain Y-linked 2A)
- DLEU1 (deleted in lymphocytic leukemia 1)
- STRBP (spermatid perinuclear RNA binding protein)
- PTEN (phosphatase and tensin homolog)
- PPP1CC (protein phosphatase 1 catalytic subunit gamma)
- RB1 (RB transcriptional corepressor 1)
- MED19 (mediator complex subunit 19)
- ST7 (suppression of tumorigenicity 7)
- NAT10 (N-acetyltransferase 10)
- DYRK2 (dual specificity tyrosine phosphorylation regulated kinase 2)
- NF1 (neurofibromin 1)
- PIN4 (peptidylprolyl cis/trans isomerase, NIMA-interacting 4)
- LSS (lanosterol synthase)
- LYPD1 (LY6/PLAUR domain containing 1)
- PPP1CA (protein phosphatase 1 catalytic subunit alpha)
- MNX1 (motor neuron and pancreas homeobox 1)
- CDY1B (chromodomain Y-linked 1B)
- HAS2 (hyaluronan synthase 2)
- CD68 (CD68 molecule)
- PTH1R (parathyroid hormone 1 receptor)
- PPP2CA (protein phosphatase 2 catalytic subunit alpha)
- RAB2A (RAB2A, member RAS oncogene family)
- CALD1 (caldesmon 1)
- SPEN (spen family transcriptional repressor)
- CLEC2A (C-type lectin domain family 2 member A)
- CPM (carboxypeptidase M)
- RAD51B (RAD51 paralog B)
- SEMA4A (semaphorin 4A)
- VANGL1 (VANGL planar cell polarity protein 1)
- RBM15 (RNA binding motif protein 15)
- EPRS1 (glutamyl-prolyl-tRNA synthetase 1)
- RICTOR (RPTOR independent companion of MTOR complex 2)
- LTBP1 (latent transforming growth factor beta binding protein 1)
- NOTCH1 (notch receptor 1)
- CDKN2A (cyclin dependent kinase inhibitor 2A)
- HBA1 (hemoglobin subunit alpha 1)
- RPS6KB2 (ribosomal protein S6 kinase B2)
- UCP1 (uncoupling protein 1)
- HBA2 (hemoglobin subunit alpha 2)
- LYZ (lysozyme)
- SMUG1 (single-strand-selective monofunctional uracil-DNA glycosylase 1)
- ZYX (zyxin)
- TSC1 (TSC complex subunit 1)
- NAB2 (NGFI-A binding protein 2)
- TP53 (tumor protein p53)
- PODXL (podocalyxin like)
- SPRED1 (sprouty related EVH1 domain containing 1)
- AMD1 (adenosylmethionine decarboxylase 1)
- NPFF (neuropeptide FF-amide peptide precursor)
- HES4 (hes family bHLH transcription factor 4)
- CALB2 (calbindin 2)
- C1QBP (complement C1q binding protein)
- OGA (O-GlcNAcase)
- TSC2 (TSC complex subunit 2)
- F8 (coagulation factor VIII)
- TGFBR3 (transforming growth factor beta receptor 3)
- AKR7A2 (aldo-keto reductase family 7 member A2)
- HTRA1 (HtrA serine peptidase 1)
- PPARG (peroxisome proliferator activated receptor gamma)
- FRS2 (fibroblast growth factor receptor substrate 2)
- UPRT (uracil phosphoribosyltransferase homolog)
- DCLRE1C (DNA cross-link repair 1C)
- DCD (dermcidin)
- KMT2B (lysine methyltransferase 2B)
- MDM4 (MDM4 regulator of p53)
- BRD4 (bromodomain containing 4)
- APOLD1 (apolipoprotein L domain containing 1)
- KLK4 (kallikrein related peptidase 4)
- EBF1 (EBF transcription factor 1)
- GREM2 (gremlin 2, DAN family BMP antagonist)
- MYF5 (myogenic factor 5)
- RHEB (Ras homolog, mTORC1 binding)
- F3 (coagulation factor III, tissue factor)
- FOXO1 (forkhead box O1)
- JMJD6 (jumonji domain containing 6, arginine demethylase and lysine hydroxylase)
- CLCN1 (chloride voltage-gated channel 1)
- ID3 (inhibitor of DNA binding 3)
- SELENBP1 (selenium binding protein 1)
- ITM2B (integral membrane protein 2B)
- AFP (alpha fetoprotein)
- APOC2 (apolipoprotein C2)
- PROS1 (protein S)
- CLEC3A (C-type lectin domain family 3 member A)
- CLEC2B (C-type lectin domain family 2 member B)
- ANO1 (anoctamin 1)
- PITX1 (paired like homeodomain 1)
- PIK3CA (phosphatidylinositol-4,5-bisphosphate 3-kinase catalytic subunit alpha)
- S100A9 (S100 calcium binding protein A9)
- CFD (complement factor D)
- VWF (von Willebrand factor)
- TIA1 (TIA1 cytotoxic granule associated RNA binding protein)
- CD163 (CD163 molecule)
- PAX8 (paired box 8)
- RNASEH2A (ribonuclease H2 subunit A)
- GZMB (granzyme B)
- PTPRC (protein tyrosine phosphatase receptor type C)
- CTSD (cathepsin D)
- FGF23 (fibroblast growth factor 23)
- CCN2 (cellular communication network factor 2)
- B3GAT1 (beta-1,3-glucuronyltransferase 1)
- BCL2 (BCL2 apoptosis regulator)
- KRT7 (keratin 7)
- SERPINH1 (serpin family H member 1)
- STAT6 (signal transducer and activator of transcription 6)
- ENO2 (enolase 2)
- DNTT (DNA nucleotidylexotransferase)
- NGFR (nerve growth factor receptor)
- PCNA (proliferating cell nuclear antigen)
- AR (androgen receptor)
